Organism: Homo sapiens
Source: Enrichr library lncHUB lncRNA Co-Expression
Set type: genes whose expression correlates most with the named gene across public RNA-seq samples
Resource: https://amp.pharm.mssm.edu/lnchub/

Genes (100):
- PIGW (phosphatidylinositol glycan anchor biosynthesis class W)
- OR2J1 (olfactory receptor family 2 subfamily J member 1)
- ARHGAP5 (Rho GTPase activating protein 5)
- OR8H3 (olfactory receptor family 8 subfamily H member 3)
- S100G (S100 calcium binding protein G)
- GGNBP2 (gametogenetin binding protein 2)
- SLC25A51 (solute carrier family 25 member 51)
- NAA50 (N-alpha-acetyltransferase 50, NatE catalytic subunit)
- CACNB4 (calcium voltage-gated channel auxiliary subunit beta 4)
- SLX4IP (SLX4 interacting protein)
- ZNF674 (zinc finger protein 674)
- SMARCA5 (SNF2 related chromatin remodeling ATPase 5)
- THAP6 (THAP domain containing 6)
- CTPS2 (CTP synthase 2)
- TASOR2 (transcription activation suppressor family member 2)
- MYO3B (myosin IIIB)
- CLEC3A (C-type lectin domain family 3 member A)
- PSME3IP1 (proteasome activator subunit 3 interacting protein 1)
- SERPINA6 (serpin family A member 6)
- UBXN7 (UBX domain protein 7)
- EXOSC3 (exosome component 3)
- TCEAL4 (transcription elongation factor A like 4)
- TAF1 (TATA-box binding protein associated factor 1)
- FXR1 (FMR1 autosomal homolog 1)
- MMS22L (MMS22 like, DNA repair protein)
- GZF1 (GDNF inducible zinc finger protein 1)
- CYP2A13 (cytochrome P450 family 2 subfamily A member 13)
- LDHAL6B (lactate dehydrogenase A like 6B)
- SOD1 (superoxide dismutase 1)
- ZNF75A (zinc finger protein 75A)
- TPRG1 (tumor protein p63 regulated 1)
- TRMT2B (tRNA methyltransferase 2B)
- RGPD5 (RANBP2 like and GRIP domain containing 5)
- RMP64 (ribonuclease MRP subunit p64)
- LSG1 (large 60S subunit nuclear export GTPase 1)
- UBTD2 (ubiquitin domain containing 2)
- BMPR1B (bone morphogenetic protein receptor type 1B)
- ZNF555 (zinc finger protein 555)
- ATRNL1 (attractin like 1)
- ZNF91 (zinc finger protein 91)
- SPICE1 (spindle and centriole associated protein 1)
- RAD51C (RAD51 paralog C)
- SLC35A5 (solute carrier family 35 member A5)
- ZNF81 (zinc finger protein 81)
- PCYT1A (phosphate cytidylyltransferase 1A, choline)
- TFG (trafficking from ER to golgi regulator)
- OPA1 (OPA1 mitochondrial dynamin like GTPase)
- ADAM32 (ADAM metallopeptidase domain 32)
- FSIP2 (fibrous sheath interacting protein 2)
- MFN1 (mitofusin 1)
- PDZD11 (PDZ domain containing 11)
- RGPD6 (RANBP2 like and GRIP domain containing 6)
- HMBOX1 (homeobox containing 1)
- RERG (RAS like estrogen regulated growth inhibitor)
- ZNF730 (zinc finger protein 730)
- CIAPIN1 (cytokine induced apoptosis inhibitor 1)
- TOMM70 (translocase of outer mitochondrial membrane 70)
- POLR3F (RNA polymerase III subunit F)
- MBD5 (methyl-CpG binding domain protein 5)
- USF3 (upstream transcription factor family member 3)
- RPGRIP1L (RPGRIP1 like)
- FAM24A (family with sequence similarity 24 member A)
- PPP1R2 (protein phosphatase 1 regulatory inhibitor subunit 2)
- PRSS48 (serine protease 48)
- CHD9 (chromodomain helicase DNA binding protein 9)
- MORF4L2 (mortality factor 4 like 2)
- MRPL47 (mitochondrial ribosomal protein L47)
- RCHY1 (ring finger and CHY zinc finger domain containing 1)
- GRB14 (growth factor receptor bound protein 14)
- OR5B17 (olfactory receptor family 5 subfamily B member 17)
- CXorf66 (chromosome X open reading frame 66)
- RSPRY1 (ring finger and SPRY domain containing 1)
- ATOSA (atos homolog A)
- CYP2A6 (cytochrome P450 family 2 subfamily A member 6)
- ZSCAN23 (zinc finger and SCAN domain containing 23)
- WDR74 (WD repeat domain 74)
- TCEANC (transcription elongation factor A N-terminal and central domain containing)
- RBM4B (RNA binding motif protein 4B)
- CCDC196 (coiled-coil domain containing 196)
- YIPF6 (Yip1 domain family member 6)
- HAPSTR1 (HUWE1 associated protein modifying stress responses)
- TRPS1 (transcriptional repressor GATA binding 1)
- RIPOR3 (RIPOR family member 3)
- ARL2BP (ARF like GTPase 2 binding protein)
- ATG3 (autophagy related 3)
- FBXW11 (F-box and WD repeat domain containing 11)
- CYP2A7 (cytochrome P450 family 2 subfamily A member 7)
- OR1S2 (olfactory receptor family 1 subfamily S member 2)
- AFG2A (AAA ATPase AFG2A)
- ZNF124 (zinc finger protein 124)
- PPP1R2B (PPP1R2 family member B)
- TIGD7 (tigger transposable element derived 7)
- HLTF (helicase like transcription factor)
- RBM12B (RNA binding motif protein 12B)
- LIN7C (lin-7 cell polarity scaffold C)
- POLR2C (RNA polymerase II subunit C)
- TAS2R13 (taste 2 receptor member 13)
- BBX (BBX high mobility group box domain containing)
- CEP97 (centrosomal protein 97)
- PARD6B (par-6 family cell polarity regulator beta)

Gene set: LRRTM4-AS1
